KLF8 (KLF transcription factor 8)
Homo sapiens, ChEA3 tissue library, breast

Content: genes co-expressed with the factor in samples of this tissue

Co-expressed genes (300):
RBFOX3, PLEKHD1, RABL2B, AL360294.1, STRC, SIGLEC11, ZNF19, C9orf85, OTOG, UBE3AP2, PTPRVP, INKA2, HTRA4, GOLGA2P1, ACER1, TESPA1, ESCO1, ZNF16, ZNF705G, UNC93B6, ZNF790, MED15P7, KRTAP10-10, HOXB1, MAGEB5,
GGT3P, ZNF526, KIAA1614, KRTAP9-3, RP11-48O20.5, DPY19L2P2, RP11-98P2.1, RP4-614C10.1, KRTAP9-2, TBC1D22A, SPATA31C2, P2RX6, STRCP1, CCDC149, NME1P1, HNRNPA1P69, RP11-158L12.2, TMEM273, RP11-359P18.5, RP11-758H6.1, HNRNPA1P40, ACCS, SLC25A53, MTND4P21, RP11-278L15.3,
MED9, OR5B3, IGHV2OR16-5, NUTM1, MTCYBP10, AF121897.4, MYCLP2, FAM220BP, OLIG3, AKR1D1P1, CA15P1, RP11-638O6.1, ZP3, DKKL1, AC007908.1, RP11-88L20.1, RP11-434C1.5, OR52A1, RFPL3, CTD-2343P13.1, RP11-118D22.3, MTND2P20, FEM1AP4, KCNK16, RP11-427E4.1,
ELOCP32, AC073091.2, RP11-478B9.3, ACBD7, GAMTP2, CEACAMP5, RP11-615I2.3, RP11-278L15.4, TAAR5, TECTB, OR6C4, LLNLF-136C3.1, AC007136.1, NEK4P2, MED15P6, MRPS33P3, AC090505.5, MTND4P25, OR51R1P, PRAMEF26, FLYWCH1P1, MIPEPP1, RP4-593A12.1, EXOSC3P2, GGTLC4P,
RP5-1059H15.1, RP11-544H14.1, KRT18P4, OR5AR1, TMEM97P2, RP11-575G13.3, RP11-385M4.3, ABC9-43961700F1.1, BNIP3P6, ATOH1, RP11-98L5.5, CDK20, MTHFD2P4, IGKV2OR2-1, AC069154.4, REXO1L3P, FRG1HP, PRDM7, CCL17, PRDX3P3, IGHV3OR16-16, OR52B2, GPHA2, CTD-2336O2.2, CES4A,
GPR61, AC004987.10, RP11-224O19.5, AKR1B1P6, FEM1AP2, RP4-753D5.3, RP11-21G20.4, RPS12P15, FAM153B, LINC02694, GGTLC5P, SOST, RP4-810F7.1, PRAMEF11, RP11-366M4.18, RP11-12A20.4, FAM153A, CCNB1IP1P1, RP11-144A16.5, CTC-327F10.1, RP11-138A23.1, QRSL1P2, AC073150.6, ARL5AP2, GSTA5,
AC009014.3, RP11-228G3.1, C19orf84, NUP210P1, AL133247.3, CTD-2315A10.2, CCDC187, HYAL6P, CICP13, RP11-365D9.1, HMGB4, SLC6A17, PRDM15, RP11-295B17.6, SLC2A5, TEX56P, MROH3P, RPL7P25, ZNF713, RP11-428F18.2, DNAJB3P, GPN2, BCLAF1P1, REXO1L1P, ANKRD20A19P,
ELOCP30, SATL1, DNAH3, GLI1, PIP5K1P2, ANKRD63, C1orf94, ANKRD33, OR4R3P, AKR1B10P1, CCDC125, KCNN3, BPIFA4P, TP53TG3GP, OR5AK3P, KRTAP9-8, RP11-265D19.7, MTND5P23, ARGFXP1, PHKBP1, CTD-2008P7.7, RFPL3S, AC005077.5, ZNF214, CCNT2P1,
CCDC140, RP11-344L13.1, RPS11P6, OR8B12, RP11-813B8.2, GGT8P, GUCY2GP, RP4-663N10.3, CDIPTOSP, RAET1M, LILRA6, RP11-740D6.3, OR1P1, MUC12, OR7E4P, RP11-203I2.2, GOLGA8S, REXO1L6P, KLRD1, AC009541.1, RP11-986E7.2, RCC2P5, STKLD1, RAB9BP1, MTND6P10,
CFL1P7, MYOZ3, PHB1P2, LMBR1L, RNF113B, RP3-455E7.1, SLC24A4, PRPH, CFC1B, RP11-191L9.5, CFAP61, RP11-507J18.1, UNGP1, GRAMD4P1, EIF2AP4, TRBV6-4, AF003529.2, GADL1, OR51E1, KRTAP12-3, LILRP1, RCC2P7, SMG1P7, DCAF13P3, MTHFD1P1,
WTIP, RP11-249C24.12, HCN4, SPATA22, OR51I1, RP11-272M24.2, ALG11, FEM1AP1, GAS2L2, RP11-841C19.4, FGF22, CYB5R5, ANKS6, TCTN1, RNF138P2, RP11-455G16.1, FGF13, AL023806.1, YRDCP2, OR10AF1P, STK33, KALRN, UNC80, RPL5P16, RASEF,
JADE2, CTC-209L16.1, PHB1P14, RP11-169L17.3, TLCD3B, TUBBP5, RP3-486D24.1, BNIP3P2, ZKSCAN3, LRRC57, SSBP2, OPRD1, LRRTM4, ZNF670-ZNF695, ZSCAN10, DNAH9, RILPL2, VAX2, IGHVIII-67-4, ZNF793, OTOA, ASPA, ZNF587P1, SPATA31E2P, CAPS2
